Organism: Arabidopsis thaliana
Source: miEAA, miRBase Seed family mature

microRNAs (1):
- ath-miR4228-3p

microRNA set: CGGAUGC
